Gene list: sleep
Species: Homo sapiens
Database: Harmonizome dataset GeneRIF Biological Term Annotations
Description: Any process in which an organism enters and maintains a periodic, readily reversible state of reduced awareness and metabolic activity. Usually accompanied by physical relaxation, the onset of sleep in humans and other mammals is marked by a change in the electrical activity of the brain. (Gene Ontology, GO_0030431)
Set type: biological term
Association: gene-biological term associations from literature-supported statements describing functions of genes
Measurement: association by literature curation

Genes (180):
AANAT, ABCC9, ACE, ADA, ADAM29, ADIPOQ, ADK, ADORA1, ADORA2A, ADRB1, ADRB3, AGT, AHDC1, AHSG, ALB, ANKK1, APLN, APOE, APP, AR, ASMT, ATN1, BAX, BDNF, BHLHE41,
BMAL1, BTBD9, CALCA, CCL2, CD40LG, CDKL5, CHD8, CHI3L1, CHIT1, CLOCK, COMT, COPA, CRP, CRY2, CSNK1D, CSNK1E, CXCL8, CYP2B6, CYP2D6, DRD2, DRD3, DUSP1, EDN1, EDNRA, EDNRB,
ELP3, ENO2, EPO, F7, FABP4, FFAR4, FLRT2, FMR1, FOXP3, FTH1, FTO, GABBR1, GABRA1, GAD2, GCG, GH1, GHRH, GHRL, GNB3, GNRH1, GPD1, GPT, GRIA3, GSK3B, HBA1,
HCRT, HCRTR1, HIF1A, HLA-DQB1, HLA-DRB1, HMOX1, HRH3, HTR2A, HTR2C, HTR7, ICAM1, IER5, IGF1, IGFBP1, IGFBP3, IL17A, IL18, IL1A, IL1B, IL6, IL6R, IL7, IRS1, ITLN1, KCNMB1,
KCNQ2, KCNQ3, LBP, LEP, LEPR, LMNA, LPL, MAOA, MAP2K5, MAPK1, MAPK14, MAPK3, MC1R, MCL1, MECP2, MEIS1, MIF, MMP9, MTHFR, MTNR1B, NAT2, NFKB2, NOS2, NOS3, NPPA,
NPPB, NR3C1, NRXN3, NTRK1, OLR1, OPN4, OXT, P2RX7, PDGFB, PER1, PER2, PER3, PHOX2B, PINK1, PPARG, PRKN, PROC, PROK2, PROKR2, PSEN1, PTGDS, PTGS2, PTH, PTPRD, RBP4,
REN, RETN, S100A8, S100A9, S100B, SAA1, SELE, SELL, SELP, SERPINI1, SLC18A3, SLC2A4, SLC6A3, SLC6A4, SOD1, SPP1, SPR, SREBF1, SREBF2, TAC1, TACR1, TEF, TGFB1, TMEM18, TNF,
TNFRSF1A, TOX3, TRIB1, UBE3A, VEGFA
